# Hereditary Motor and Sensory Neuropathies

Organism: Homo sapiens
Source: DisGeNET, curated associations
Class: Disease or Syndrome

Associated genes (6):
- MPZ (myelin protein zero): score 0.60; CTD; 0 papers
- PMP22 (peripheral myelin protein 22): score 0.60; CTD; 1 papers
- EGR2 (early growth response 2): score 0.50; CTD; 0 papers
- RFC1 (replication factor C subunit 1): score 0.30; CTD; 1 papers
- AMACR (alpha-methylacyl-CoA racemase): score 0.30; CTD; 1 papers
- PRX (periaxin): score 0.30; CTD; 0 papers

UMLS: C0027888
